Organism: Macaca mulatta
Source: Gene Ontology annotations
Aspect: molecular function
Evidence codes: IBA biological aspect of ancestor; IEA electronic annotation

Genes annotated directly (5):
- SI (sucrase-isomaltase): enables, IBA; IEA
- GANC (glucosidase alpha, neutral C): enables, IBA
- GAA (alpha glucosidase): enables, IEA; IBA
- MGAM (maltase-glucoamylase): enables, IBA; IEA
- MGAM2 (maltase-glucoamylase 2 (putative)): enables, IBA

GO term: alpha-1,4-glucosidase activity
Catalysis of the hydrolysis of terminal, non-reducing alpha-(1->4)-linked alpha-D-glucose residues with release of alpha-D-glucose.
Identifier: GO:0004558
Parent terms: is a alpha-glucosidase activity
